GO term: 18S rRNA (adenine(1779)-N(6)/adenine(1780)-N(6))-dimethyltransferase activity
Species: Xenopus tropicalis
Database: Gene Ontology annotations
Description: Catalysis of the reaction: 4 S-adenosyl-L-methionine + adenine(1779)/adenine(1780) in 18S rRNA = 4 S-adenosyl-L-homocysteine + N(6)-dimethyladenine(1779)/N(6)-dimethyladenine(1780) in 18S rRNA.
Identifier: GO:0052909
Parent terms: is a rRNA (adenine-N6,N6-)-dimethyltransferase activity
Aspect: molecular function
Evidence codes: IEA electronic annotation

Genes annotated directly (1):
- dimt1 (DIM1 rRNA methyltransferase and ribosome maturation factor): enables, IEA
